regulation of CAMKK-AMPK signaling cascade
Sus scrofa, Gene Ontology annotations

Any process that modulates the frequency, rate or extent of CAMKK-AMPK signaling cascade.

Identifier: GO:1905289
Parent terms: is a regulation of calcium-mediated signaling
Regulates: regulates CAMKK-AMPK signaling cascade
Child terms with annotated genes: positive regulation of CAMKK-AMPK signaling cascade (3)
Aspect: biological process
Evidence codes: IBA biological aspect of ancestor; IEA electronic annotation

Genes annotated directly (2):
- HTT (huntingtin): involved in, IBA; IEA
- LRRK2 (leucine rich repeat kinase 2): involved in, IEA

Further genes annotated to more specific terms (2):
- PCP4 (Purkinje cell protein 4)
- TREM2 (triggering receptor expressed on myeloid cells 2)
